Signature: Breast_Pothuri10_361genes
Species: Homo sapiens
Database: GeneSigDB
Description: Supplemental Table S5.  Genes differentially expressed in ovarian cystic epithelium and ovarian cancer compared to ovarian surface epithelium.  \FC(C)\" refers to the fold-change in ovarian cyst compared to ovarian surface epithelium       "
Tissue: Ovarian
Study organism: Human
Platform: affy_U133A
Source paper: PMID 20436685, ST5-11

Genes (384):
BCKDHB DHCR24 TTC28 SORT1 CDS1 RP11-468E2.1 LSM4 USP48 PMVK PPFIBP2 AGO2 NUP205 PSMB10 CLMN DENND4B ALG6 ASPM AKR1C3 PSPC1 CAMSAP2 DENND2D TSTD2 AC073610.1 TPP2 PKNOX1
GSE1 DSP STUM ASTN2 VCP ABHD11 ZNF267 RACGAP1 CELSR2 PEA15 LAMB2 DDX52 SLC33A1 DOK1 NCOA6 ATP6V0E2 C3orf36 CDK7 BCAS3 DLG1 TUT4 SMARCA4 MTMR3 CLASP2 RBM10
ARID4B AK2 PRPF6 IFT74 ARHGAP8 NASP LSG1 TPST2 MYO5C THEM6 ALAS1 MAK RPS20 HLX NBR2 RPA2 RAG2 CD44 CLDN4 ANK3 CA12 SORD HEATR3 TMCO6 UBAP1
RNF43 MFAP5 LRBA LAMC2 HIF1AN BID UCP2 BCL2L13 MCM5 KCNMA1 MCMBP ZBED2 PRPF19 DYNC2I1 DDX19A YEATS4 RAP2B TFDP2 SYK RIBC2 S100A13 FAM171A1 CDC42BPA CELF1 IDS
RARS1 MRPS16 TARDBP SPA17 KRAS ADGRG1 PEX7 FAM107A LMTK1 POLR3F PALM2AKAP2 TMPRSS3 MTERF1 ZNF136 CREBBP INHBB TTC4 SPON1 SMS SNAPC1 ESR1 CDC14B SYNRG FER URB1
PRC1 CES3 ZNHIT6 LRRC8B GGA2 ARHGAP19 GRSF1 GTPBP3 LRIG1 NCK2 SGPL1 ZNF350 PKP4 GPR183 ATP2C1 RETREG2 PLAA EZH2 CP TYK2 REPIN1 TBCD SIDT1 KCNN4 HJURP
HDHD5 GALNT1 CELSR1 TOR1A RP11-65F13.1 AQP3 CRYBG1 ISCA1 SPHK2 PAK2 ARPC2 PKN1 MCCC2 ZNF573 UQCRC1 YME1L1 CPSF6 VDAC1 ACVR2B RRS1 ZNF277 EHF PUM1 ZNF443 TUBBP5
C14orf132 ANXA11 UNC45A TYMS MMP7 S100A14 ATXN3 C11ORF48 NAV2 TOP2A HSP90AA1 INTS6 UNC5B DGCR8 TRAPPC12 ALG13 WFDC2 ZNF148 HMGA2 ZNF354A ANP32A CPD BIRC5 SEC23B MLF1
MAPK9 DEPTOR CFHR4 RHOG DLEU1 PPIF PBK SRPK1 FOXJ3 GFPT1 PDCD6 SLC25A13 AKAP8 USP14 COPS3 DBI METTL5 RPGR RMI1 APLP2 MTHFSD WDR13 ABI1 MFHAS1 BICD1
TTLL5 KPNB1 HTATIP2 MED14 LSM12 LAMC1 WAPL TECPR2 EIF4EBP2 CCNE1 INSIG1 MEIS1 SORL1 MAP2K1 MAPK1 COA1 WDR47 VEGFA MAP6D1 BLOC1S1 TNFRSF1B MTMR4 MDM2 AL590708.1 EPS8L2
SGCB ASRGL1 ANKRA2 DNAJC6 MED9 ST6GALNAC2 MTF2 SSRP1 SLC60A2 BCL2L1 GARRE1 POF1B PRPS1 CRYZL1 HADH ZMYM4 PAIP1 TRMT1 USP46 LANCL2 CEP57 SP110 CTC-338M12.4 SCNM1 AMBRA1
ORAI3 TCF3 SLC31A1 ZBED5 PTPN4 GTPBP6 BAZ2A PCNT IFT81 SETD2 C5orf22 ADAM28 BTG3 MACROH2A1 ZBED8 OGDHL MSRA PRPF40A FKBP15 ZMYM1 ZFTRAF1 TBC1D30 MECOM LARP6 MAP7
PNPLA4 HIVEP2 RPF1 ACAN HPS6 FBXO38 IPO9 CUEDC2 ARFGEF2 FOLR1 LCN2 FKBP1A KCTD14 GALNT12 TBCC CISD1 OTUB1 MYB DUS4L BIN1 ST3GAL6 EIF2AK1 AC093734.1 THADA MGAT3
IRF6 AUTS2 CEP350 LYPD1 SHQ1 TRIM13 ERBB4 AMT NIP7 MCM3 NUP37 PRKX EPCAM BUB3 SRGAP3 DDX54 PHC3 SOX9 NCOA3 AGK IPO4 ATXN7L3B NBAS THEMIS2 RP13-672B3.2
PCID2 ZMYND8 MED25 UBE2B NPEPPS MNS1 ELF3 SLC7A1 BANK1 RMC1 UGT2B28 HLA-DMB FARP1 RBBP6 FAM111A GAPDH MRNIP DOK5 PELI2 FUT8 BX004987.4 SCGB1D2 CNTRL CRLF3 DFFB
BCL11A CCT3 SLC35F2 CBLL1 PGGHG C2CD2 NKTR DDX31 OGT
